# PE(20:5(5Z,8Z,11Z,14Z,17Z)/22:6(4Z,7Z,10Z,13Z,16Z,19Z))

Organism: Homo sapiens
Source: Harmonizome dataset HMDB Metabolites of Enzymes
Set type: metabolite
Association: protein-metabolite associations by manual literature curation
Measurement: association by literature curation

Genes (42):
ABHD4, ATP10A, ATP10B, ATP10D, ATP11A, ATP11B, ATP11C, ATP8A1, ATP8A2, ATP8B1, ATP8B2, ATP8B3, ATP8B4, ATP9A, CEPT1, NAPEPLD, PEBP1, PEBP4, PEMT, PISD, PLA2G10, PLA2G12B, PLA2G1B, PLA2G2D, PLA2G2E,
PLA2G2F, PLA2G3, PLA2G4A, PLA2G4B, PLA2G5, PLA2G6, PLD1, PLD2, PLD3, PLD4, PLSCR1, PLSCR2, PLSCR3, PLSCR4, PLSCR5, PLTP, SELENOI

Link: http://www.hmdb.ca/metabolites/HMDB09474
